ZFP2 (ZFP2 zinc finger protein)
Homo sapiens, ChEA3 tissue library, hematopoietic

Content: genes co-expressed with the factor in samples of this tissue

Co-expressed genes (300):
AC092570.4, RP11-113D19.9, RP11-424M22.1, PPP1R12B, ODAD2P1, SCLY, BRCC3P1, RP11-122C5.2, RP1-232L24.2, CTD-2410N18.5, IL15RA, KCNMB3P1, WDR47, IRF2, ESRRB, ZNF268, CTD-2278I10.6, RP11-75N20.2, RPP40P1, YME1L1P1, MTND3P24, OR5D16, RP6-43L17.2, PALM2AKAP2, KRTAP4-3,
MTND4LP21, NTF6A, WBP1LP4, RP4-560B9.5, VWA3A, TP63, NARS1P2, DUTP2, FAM47B, SLFN13, KRT8P1, KRTAP10-7, KRTAP9-8, SAPCD2P2, RP11-210H10__A.1, OR10J5, RP3-468B3.4, RP11-719L21.1, PIN4P1, RP4-559A3.7, FAM111B, PPP2R2C, DACT2, ZNF570, DEFB106A,
RP11-427E4.1, CTD-2186M15.1, CEACAM22P, RP11-440I14.4, CTD-2345H1.1, KATNBL1P3, GPHB5, NUMBL, AC016577.1, HMGN2P19, IMMP1LP3, WDSUB1, CDH7, OGN, CEMIP2, CGB5, KRT8P2, CHST3, GPR17, BRF1, CYP4A11, OR5AP2, DHX29, HMGB1, FMNL2,
TMEM88, DNMT3A, RAB4A, RP11-111H13.1, NIPAL1, TAAR4P, RP11-158D2.1, RP1-21O18.3, UBL7, SGF29, CIROZ, RP11-473P24.2, HNF4G, EPB41L2, EEF1A1P30, RPL6P2, CYCSP26, RSL24D1P3, NANOGNBP1, PHB1P15, CCNYL2, PLA2G12B, OR8B6P, RP11-295P9.13, HMGN2P7,
RP11-361M10.4, CTC-280C13.1, NSD2, RP11-480I12.9, SFTPA1, MTMR1, TRHR, MRPS11P1, CTD-2046J7.1, BEGAIN, TVP23BP1, ZNF766, HIGD1AP9, SGK3, PMM2, LAMTOR3P2, RP11-9J18.1, APCDD1L, OLA1P3, BORCS8, SLC46A1, HMGN2P25, ZNF554, TLR7, MOCS1P1,
MRPS17P1, CFL1P3, GUSBP10, RP11-397D21.1, NPFFR1, CTD-2230M5.3, SAMD5, MRLN, RPL30P1, NPC1L1, TMEM52B, MTND2P20, HJURP, RP11-159H10.1, OPRPN, ST7, HMGN4, NPHP3, CCDC27, RAB6C-AS1, TMPRSS11E, NTF4, MPLKIP, PTGES3P1, RP4-701O16.5,
PTGES3L, ARID4B, RPL13AP2, ANKRD26, PRR27, RP11-134G8.2, GOLGA2P2Y, ZNF487, RP5-1000K24.2, DIP2B, MARVELD3, SDHAF4, CCL16, ACVR1C, SPTLC1, L3MBTL4, NT5C1A, CATSPER2P1, FADS6, CBX3, FAM111A, RP11-231P20.6, LEP, ARPIN, SLITRK5,
H2AC2P, KCNK3, FSHR, PIMREG, EML6, RP11-195F19.29, AC009060.2, AC008132.13, HMGB1P39, CFAP107, NPPC, WIPI2, P2RX5-TAX1BP3, MYH7B, ZNF526, KLHL35, RERG, ANAPC10P1, PLXNA3, LARP7P3, DNAH10OS, PRODH, PRR19, PTPN3, GALNT9,
ANKRD45, RP11-134E15.2, KRT15, RP1-13D10.5, SYNPO2L, TRPV3, STK33P1, DNAJC5B, CROCCP3, DRAXIN, SEPTIN4, ZNF611, POP1, GRTP1, TSLIG3C, SLC28A2, ANKS4B, RP5-916O11.3, FAM9C, RP11-234A1.1, FAM221A, SSTR2, SLC47A1, DSG3, BRIX1P1,
GGT6, ORC6, KLHDC7A, ARHGAP28, LCN6, HFE, BTF3P14, KRT18P65, SLC1A6, FGD5P1, PCNAP4, RP11-290L7.3, TCF23, HAUS2, CHST6, ESPL1, PCBP2P1, CTSLP2, TMEM170A, TMEM237, FBXO24, RP11-177B4.1, RPL15P3, WTIP, CYP3A43,
BRIP1, GOLGA8B, WHAMM, MOGAT3, QRICH1, CTD-2557P19.4, AC083899.1, C6orf141, SLC14A2, B3GALT5, SLC24A2, RHPN2, FOXE1, RFX2, ASGR1, RNPEP, NPY, LRMDA, SLC52A1, C5AR2, RP11-339B9.1, HOGA1, WFDC1, DENND2A, PABPC1P6,
TMEM130, AC073476.1, CFDP1, SH2D6, ZNF716, SULT2A1, TUBA8, USE1, CELA3B, SLC51A, ESYT3, MAS1, HMCN2, ATP1B3P1, AL353898.1, SH2D3A, VDAC1P7, DNAJC27, CTNNA3, STPG1, LIPG, FLJ42102, MGAT4C, RPLP0P2, GRM6
